Organism: Xenopus tropicalis
Source: Gene Ontology annotations
Aspect: biological process
Evidence codes: IEA electronic annotation; ISS sequence or structural similarity

Genes annotated directly (2):
- pax3 (paired box 3): acts upstream of or within, ISS; IEA
- pax7 (paired box 7): acts upstream of or within, IEA

GO term: hatching gland development
The process whose specific outcome is the progression of the hatching gland over time, from its formation to the mature structure. The cells of the hatching gland contain enzymes responsible for solubilization of the egg chorion, facilitating the hatching process.
Identifier: GO:0048785
Parent terms: is a gland development
